# osteogenesis imperfecta type 14

Organism: Rattus norvegicus
Source: Alliance of Genome Resources disease annotations
Evidence codes: IEA electronic annotation

An osteogenesis imperfecta that has material basis in mutation in the TMEM38B gene on chromosome 9q31.

Associated genes (1):
- Tmem38b (transmembrane protein 38B): implicated via orthology, IEA based on TMEM38B (Hsa)

Identifier: DOID:0110343
Synonyms: OI14; OI, type XIV; osteogenesis imperfecta type XIV; TMEM38B-RELATED CONDITION
Parent terms: is a monogenic disease; is a osteogenesis imperfecta
